Relations of Homo sapiens RBBP4P1 in curated interaction databases, through Pathway Commons

RBBP4P1 interacts with CBX5 (BioGRID) [PMID 20562864].